Organism: Danio rerio
Source: Alliance of Genome Resources disease annotations
Evidence codes: IEA electronic annotation

Associated genes (1):
- mmp9 (matrix metallopeptidase 9): marker via orthology, IEA based on MMP9 (Hsa)

Disease: rosacea
A cutaneous disorder primarily of convexities of the central part of the FACE, such as FOREHEAD; CHEEK; NOSE; and CHIN. It is characterized by FLUSHING; ERYTHEMA; EDEMA; RHINOPHYMA; papules; and ocular symptoms. It may occur at any age but typically after age 30. There are various subtypes of rosacea: erythematotelangiectatic, papulopustular, phymatous, and ocular (National Rosacea Society's Expert Committee on the Classification and Staging of Rosacea, J Am Acad Dermatol 2002; 46:584-7).
Identifier: DOID:8881
Synonyms: acne erythematosa; Acne Rosacea; acne roscea; Erythematotelangiectatic Rosacea; Granulomatous Rosacea; Ocular Rosacea
Parent terms: is a skin disease
